Set: MKN28
Species: Homo sapiens
Database: Enrichr library DepMap WG CRISPR Screens Sanger CellLines 2019
Set type: genes whose CRISPR knockout reduces the fitness of a cancer cell line
Resource: https://depmap.org/

Genes (531):
AARS2 ACACA ACO2 ACTB ACTR3 ACTR8 ADAR AGPAT5 AHCYL1 AIFM1 AIRIM AKTIP ALG10B ALG13 AMY2A ANKMY2 ANKRD49 ARF1 ARFRP1 ARHGAP11A ARHGEF7 ARL1 ARL11 ARPC2 ARPC3
ASCC3 ATL2 ATP5F1C ATP5MC1 ATP5ME ATP5MGL ATP5PB ATP5PD ATP5PF ATP5PO AURKAIP1 BAK1 BCS1L BDP1 BNIP3 BOD1L1 BOLA3 BORA BPTF BRAT1 BRD8 BTAF1 BTF3 BTF3L4 BUD13
CBX3 CCAR1 CCDC12 CCDC144A CCDC174 CCDC25 CCDC27 CCNC CCNL1 CD3D CDCA5 CDK12 CDK2 CDK5RAP3 CENPH CEP350 CEPT1 CHCHD2 CHST8 CIP2A CLPB CMC2 CMTR1 CNOT1 CNOT9
COA5 COG3 COIL COPS3 COQ2 COX10 COX19 COX4I1 COX5A COX5B COX6C COXFA4 CRIPTO CRLS1 CSNK2A1 CSTA CTNNB1 CWC25 CYB5R4 CYCS CYFIP1 DCP2 DDX11 DDX3X DDX51
DEFA4 DHPS DHRSX DHX33 DIS3 DLD DLST DMAC2 DNAJB6 DNAJC11 DNAJC19 DNM1L DNMT1 DOHH DPAGT1 DPF2 DPM1 DROSHA DTWD1 E4F1 EARS2 EDC4 EFNA3 EFR3A EIF2B1
EIF4E2 EIF4G2 ELP2 ELP5 EMC2 EMC7 ENO1 EP400 ERCC6-PGBD3 ERI2 ESCO2 ETFRF1 EXOC1 EXOSC1 EXTL2 FAAP24 FAM50A FAM86C1P FANCM FARS2 FBXL5 FBXO11 FDX1 FECH FNTB
FOXM1 FSD1L FUBP1 GABPB1 GART GATB GFER GFPT1 GLRX5 GMNN GPATCH1 GPHRB GPR61 GTF2H2 GTF3C5 H2BC21 H2BC5 H3C15 H4C11 HAPSTR1 HCCS HIC2 HIGD1A HIGD2A HK1
HMGN2 HNRNPM HSBP1 HSCB HSF1 HSP90B1 HSPD1 HUWE1 IDH3A IDI1 IER3IP1 IFNL2 IGF1R IL9R IMMT IMPDH2 INO80B INTS12 INTS5 ISCA1 ISCA2 ISY1-RAB43 ITGAV ITGB5 KANSL1
KDF1 KRT8 KRTAP12-4 KRTAP19-6 KRTAP4-12 KRTAP4-4 KRTAP4-7 KRTAP4-8 KRTAP5-5 LAGE3 LARS2 LENG1 LGALS9 LGALS9C LIAS LPA LRPPRC LYRM2 MAP2K4 MARK2 MARS2 MATR3 MBTD1 MCPH1 MCTS1
MED1 MED12 MED26 MED29 METAP1 METAP2 MFN1 MIX23 MMGT1 MPHOSPH6 MPI MRGBP MRPL10 MRPL11 MRPL16 MRPL17 MRPL20 MRPL24 MRPL27 MRPL28 MRPL3 MRPL32 MRPL35 MRPL37 MRPL38
MRPL39 MRPL41 MRPL43 MRPL44 MRPL45 MRPL46 MRPL50 MRPL55 MRPL57 MRPL58 MRPS18A MRPS18C MRPS22 MRPS28 MRPS30 MRPS31 MRPS33 MRPS34 MST1 MSTO1 MT1A MT1B MT1H MT1M MTHFD1
MTIF2 MTO1 MTPAP MVD MYBL2 NAA25 NAA30 NAA38 NACA2 NBPF4 NCKAP1 NDC1 NDE1 NDUFA1 NDUFA11 NDUFA13 NDUFA3 NDUFA6 NDUFA8 NDUFA9 NDUFAF3 NDUFB1 NDUFB10 NDUFB2 NDUFB4
NDUFB6 NDUFB7 NDUFB8 NDUFC1 NDUFC2 NDUFS1 NDUFS2 NDUFS3 NDUFS5 NDUFS7 NDUFS8 NDUFV1 NDUFV2 NFU1 NFYB NIPBL NKTR NMT1 NOC3L NOC4L NOL11 NOLC1 NOP53 NOP9 NRBF2
NRDC NSUN4 NUMA1 NUP35 OCIAD1 OGDH OLA1 OSBP OTUD4 OXA1L P4HA1 PA2G4 PAF1 PAPOLA PARD6B PCDHA8 PDAP1 PDCL PDSS1 PELO PFAS PFN1 PGAM1 PGK1 PHF20
PIK3C3 PIK3CA PIK3R4 PITRM1 PKN2 PLA2G10 PLA2G12A PNISR POLR1D POLR1E POLR1G POLR3D POM121 POTEE POTEG PPIE PPIL1 PPP1CA PPP1R15B PPP2CA PPP2R2A PPP2R3C PRAMEF11 PRAMEF22 PRDX3
PRKCI PRKRIP1 PRP4K PRPF39 PSMD8 PTBP1 PTCD3 PTP4A1 PTPA PTPMT1 QRSL1 RAB10 RAB6A RARS2 RASA2 RERE REV3L RGP1 RGPD2 RIC1 RIMBP3B RNASEK RNF103-CHMP3 RNF168 RNF4
RNF8 ROPN1B RPAIN RPL10 RPN2 RRP36 RSRC2 RTN4IP1 RUMY4 SART1 SASS6 SEC16A SEC24C SEC61B SEL1L SERBP1 SETD2 SFSWAP SHLD2 SHOC2 SHQ1 SINHCAF SKP2 SLC25A38 SLC25A5
SLC39A10 SLC3A2 SLC7A5 SLIRP SMG7 SNRNP48 SNRPC SOD2 SOFU1 SPMAP1 SPRR1B SRPRB SRSF6 SSBP1 STEEP1 STIL STXBP3 SUMO2 SUZ12 SVBP TACC3 TAF5 TAF8 TAFAZZIN TAMM41
TARS2 TBCC TBCE TBP TEFM TELO2 TFAM TIMMDC1 TIPRL TKT TMEM242 TMEM258 TOMM70 TP73 TPI1 TPRKB TRAIP TRAM1L1 TRIM49 TRMT10C TRPM7 TSC2 TSEN2 TSHB TTC4
TUBA3D UBA6 UBC UBE2K UBE2N UBE2T UFC1 UQCR10 UQCRB UQCRC1 UQCRC2 UQCRH UROD UROS USP7 UTP23 UVRAG VCX2 VDAC2 VDAC3 VHL VPS13D VPS50 VPS53 VPS54
WAC WBP1 WDR44 WDR46 WDR7 WDR73 XAGE3 XCL1 XPOT XRCC2 XRN1 YAP1 YME1L1 YPEL5 YY1 ZC3H18 ZFX ZMAT5 ZNF181 ZNF236 ZNF273 ZNF431 ZNF574 ZNF587 ZNF705D
ZNF85 ZNF98 ZNHIT3 ZNHIT6 ZNRD2 ZRSR2
